Organism: Homo sapiens
Source: Harmonizome dataset Pathway Commons Protein-Protein Interactions
Set type: interacting protein
Association: protein-protein associations from low-throughput or high-throughput protein-protein interaction data
Measurement: association by data aggregation

Genes (6):
- ISYNA1 (inositol-3-phosphate synthase 1)
- NRF1 (nuclear respiratory factor 1)
- BMI1 (BMI1 proto-oncogene, polycomb ring finger)
- UBC (ubiquitin C)
- UCHL5 (ubiquitin C-terminal hydrolase L5)
- CD28 (CD28 molecule)

Set: DUSP14
dual specificity phosphatase 14. Dual-specificity phosphatases (DUSPs) constitute a large heterogeneous subgroup of the type I cysteine-based protein-tyrosine phosphatase superfamily. DUSPs are characterized by their ability to dephosphorylate both tyrosine and serine/threonine residues. They have been implicated as major modulators of critical signaling pathways. DUSP14 contains the consensus DUSP C-terminal catalytic domain but lacks the N-terminal CH2 domain found in the MKP (mitogen-activated protein kinase phosphatase) class of DUSPs (see MIM 600714) (summary by Patterson et al., 2009 [PubMed 19228121]).[supplied by OMIM, Dec 2009] (NCBI Entrez Gene Database, 11072)
Link: http://www.ncbi.nlm.nih.gov/gene/11072
